chlamydia
Homo sapiens, Alliance of Genome Resources disease annotations

A commensal bacterial infectious disease that is caused by Chlamydia trachomatis.

Identifier: DOID:11263
Synonyms: Chlamydia Infection; chlamydia infections; chlamydial disease; chlamydial Infection; chlamydia trachomatis infectious disease
Parent terms: is a commensal bacterial infectious disease; is a Bacterial Sexually Transmitted Diseases; is a Chlamydiaceae Infections
Child terms with annotated genes: trachoma (6)
Evidence codes: IEP expression pattern

Associated genes (3):
- TGFB1 (transforming growth factor beta 1): marker, IEP PMID:30832593
- FOXP3 (forkhead box P3): marker, IEP PMID:30832593
- IDO1 (indoleamine 2,3-dioxygenase 1): marker, IEP PMID:30832593

Further genes annotated to more specific terms (6):
TNF, HLA-B, COL1A1, CXCL8, IL10, IL17A
